Organism: Homo sapiens
Source: Enrichr library Rummagene signatures
Set type: gene sets mined from supplementary tables of open-access papers
Resource: https://rummagene.com/

Labelled down (1758):
PCSK1N, TAS2R43, ZGLP1, APOM, CALCA, CNKSR2, TTBK1, CD14, RAD17, PREPL, BDNF, ATP5MC3, PRRC2B, SNX6, AMER1, IMPA2, ARSA, LRRC26, ATXN2L, ACAT1, H4C3, FOLR3, GGACT, RNF208, GSTA2,
KRTAP5-10, ACOT2, HEMK2, ZNF852, ZNF407, TRMT1, SERHL2, DNAJC15, PAN2, CDYL, RIDA, PPP1R17, FAM131B, ITPKB, H2BC5, ASGR2, FBRSL1, HOXC12, PDE6G, PTGDS, SMPD1, ACACB, SIRPB1, RBP4, RALBP1,
KRT14, RPS6KB2, ARL4D, EHMT2, RENBP, MYO5A, ACSM2A, NRIP2, PRELP, PRSS50, PRLHR, ROBO4, SLC25A11, IQCF5, EIF2B4, MAP4K2, UQCRFS1P1, ACKR5, H4C4, UQCR11, CLTRN, KANK3, PATL2, POLR2M, CELF6,
HES7, KIR2DS3, GALE, ADAMTSL2, SPAG11A, MYL9, PCDHGC3, NKAIN4, TRPM3, OR8G1, ZC4H2, SYPL1, SPNS3, CELA3B, HAPLN1, HBB, ACAA1, LAMTOR5, KRTAP5-2, ACADM, MYPOP, MCPH1, ZNF583, EVI2A, ATP6AP1,
PAX4, IGLL5, SLC43A1, EMX1, CASZ1, FGFRL1, ISL1, OTUD1, FOXJ2, RHCG, PODXL, ACTR1B, PLP1, MINDY1, KCNK16, ARHGEF3, KLK11, COX7B, MBD3L3, CYS1, TRIM50, FZD6, SDR39U1, CAPN3, SEMG2,
SLC22A6, HMGCS2, CYP4F12, ART3, EFCAB12, CAMTA2, SLC25A42, H4C8, TNS3, MFGE8, KLK5, CCDC25, RBM47, CEACAM21, FAM162B, ARHGEF28, SCGB1C2, SZRD1, BTG2, ROGDI, HIF3A, SIRPG, ACY1, SETD3, HOXD10,
DAZ2, MAMSTR, GRHPR, PDZK1P1, ASIC2, AMN, SCUBE1, SAMD14, DUSP10, DPP6, WDR20, DLGAP3, PHF11, LILRA6, PSMB8, JDP2, CYP4A22, OR2A1, ATP2B3, HSD17B14, ASIC3, OPRM1, HDAC5, PRKD2, NUTM2E,
SYNGR4, PTGER1, PPP1R18, ACOT11, PSG9, H4C9, PTGER3, AZGP1, PIP5K1B, ESRRA, PLPP2, THRA, SKIL, PEPD, SYN2, ZNF879, GCDH, FMO4, IL2RG, UGT2B10, ASB12, RNF128, TACC2, ARVCF, F13B,
CEACAM1, ARHGEF7, PHB1, ALDH16A1, FOXD4, DDR1, BCL7A, EMCN, SAP18, ACO2, CAVIN2, NPW, GRTP1, AGXT2, CLDN9, ELOB, CACNB2, FUT2BP, ZBTB16, TAS2R31, NUTM2G, C1QTNF3, ETNK2, FOLR1, PODN,
ATPAF2, KRTAP10-9, NBAS, EIF1AX, PARD6G, PLA2G2A, GLYCTK, IFT88, UBAC2, CD164, KCNS1, MVP, CADM1, CACNA1G, KLHL22, DNAJB5, TFEB, TP53I11, ZFR2, LIMK2, PITX3, ADAMTS10, PANX2, ABTB1, CSHL1,
MT1X, ZNF582, NREP, FZD8, SMARCD3, SHMT1, GSTA5, FXYD3, PLA2R1, DHRS4L1, OR6K2, IL4I1, PPP1R16A, SPINT1, CAV1, POU6F2, SLC25A5, COL11A2, XRCC1, GOT1, TBCK, MPIG6B, DACT3, LILRA1, ACMSD,
USH1G, LEMD2, EXTL1, ACOT1, OXT, DRC11, PGPEP1, ZNF385A, SLC25A4, DISC1, ECH1, RAD54L, CYP4A11, CDIN1, PTN, RNF186, KIR3DL1, CHAT, HSF4, PRMT2, DUSP15, PRKCB, SSPN, MAGEB4, CDCA5,
HSPB7, BTNL9, KIR2DP1, ZNF558, FAM120C, MB, SLC25A25, WDR86, MSRA, MARCHF8, VRK3, FOXD4L4, DENND1A, HMGB2, KLHL34, ALDH3B1, H4C12, CYP8B1, OLIG1, BMP8B, ACVR1, EPN2, OR2B11, NKX3-1, TRAFD1,
KRT72, GPNMB, SHD, KIR3DL3, GGA1, NAXE, DEPTOR, MSLN, TAS2R36, NUTM2B, AGO1, PRKAR1B, PLLP, PINK1, AMPD2, MBD3L2B, LRRC3B, DYSF, ANKRD50, VSIR, RAMP2, BRD2, PPP1R14D, H4C15, NR3C1,
SSBP4, HPR, TRPV6, S100B, EVPL, YY1AP1, BSPRY, NRG1, ZBTB8B, KRTAP10-12, AGPAT1, GET1, PRH2, NR1I3, C8G, ASB10, KANSL1L, RBP1, PCP4, RELL2, TSPAN1, SPRTN, SCRN1, TPPP, FBXL16,
CLCNKB, ADAR, ALB, MAPK4, RASL10B, ERICH4, TSPYL6, SMYD1, GPR146, HINT2, MOGS, CD33, ADPRHL1, ZNF362, TRIM14, GABRA5, CSH2, CCL25, ACSL5, PLIN4, ALDH4A1, RNF183, CCM2, HSPA2, ZNF853,
TMCC2, PTMS, ECHS1, UPK2, PPFIBP2, IRF5, DSN1, ALPG, HADH, AKR7L, PSG3, PRADC1, GSTM5, MACROD1, RABL2B, XPR1, VTN, DMAC1, CC2D2A, SNAPC5, ZFTRAF1, GSN, TNS2, MMACHC, KRTAP10-3,
H4C1, BEND7, L3MBTL1, NGF, DHRS4L2, SHH, F3, GPHA2, KRTAP10-5, ECSIT, MAP7D2, CEACAM5, CEACAM7, ANTXR1, FOXD4L6, POLR3B, ADAM21, HDGF, RIPPLY1, SERAC1, LILRA4, MFAP4, ATP1B1, CA2, OR51B6,
ACSL3, TMEM231, SMIM29, SAG, KL, RAPH1, CSH1, MASP1, GSX1, PYHIN1, KRTAP10-2, IRAG1, PSG7, DNAL1, PLCL2, FNDC1, AKR1A1, EPHB3, STARD10, FAIM, ZNF174, PRH1, FKBP1B, KRTAP9-3, PPIP5K1,
PPP1R8, LDLRAD2, TSPYL1, CHCHD1, CDH23, PHGR1, RAMP1, LIMCH1, METTL15, ABHD4, GFRA1, EFCAB14, LY6H, GABARAPL1, CPN2, BAG4, TRIM21, GSTM3, SFTA2, ELAPOR1, PLIN5, IGFBP2, ATG4D, SLC6A11, LHPP,
KLHL30, B3GALNT1, NPY5R, CYP26B1, SLC43A2, UBE2E3, PIP5KL1, C1QTNF12, PURG, PTPN20, APBA2, CEACAM6, PRSS54, LRRC17, PCBP3, FRMD3, KRT7, EZH2, PCDHA9, CLEC18A, KCNMB4, NDN, TIRAP, ATPAF1, ZNF474,
SLC39A14, PSG8, LILRA3, AAAS, DAXX, SLC28A1, SLC1A5, METTL15P1, GTF2A1, SELENBP1, ALAD, MYZAP, RAB40B, EDN2, MCEE, CSRP1, PROM2, TMC4, RASGRP1, TCOF1, CLDN6, KIR2DL5A, CYP4F2, PRB4, DEFB128,
TNFSF13, OR10G2, MCM7, BMP3, MTURN, C7, ALDH8A1, DDX12P, TSTD1, FAM13B, NFATC4, ASPA, ZNF557, SZT2, CHAC1, ABHD15, OPCML, S100A14, JUP, ACP6, NAV2, APOE, KRTAP9-9, GGT5, CLDN10,
NRCAM, PAQR7, KRTAP1-3, H4C2, CDC14A, DAZ4, MAPK12, HOXD11, CRB3, ANXA9, CCDC85C, UBE2J2, KIR2DL3, UGT2B17, HYKK, TMEM176A, OSBPL10, CCDC126, ATP6V0E2, CAND2, RER1, COX8A, SSTR5, KIF9, SPNS1,
ILK, KBTBD11, FAM120B, ALDH2, KIR2DS2, CASTOR1, PILRB, FGFR2, FGF9, PTPRO, REP15, PGM1, SULF1, VPS36, TMEM222, ACSS1, PRRT3, KRTAP10-4, MAGEB2, TNIK, CCN2, ERP27, ALPP, SRPX, ZFYVE9,
HEXIM2, LRCH2, ARTN, MRPL39, WTIP, MST1, TREX1, ABCA4, TMEM255A, FUT1, LEAP2, EIF1AY, SOX21, CBX8, EDA, IHH, SEMA4B, BRK1, KIR3DS1, NLE1, PALS1, ADAM18, POGLUT3, IL33R, UNG,
FAM3A, TM4SF5, AKR7A2, ARSG, KRTAP12-2, PIANP, SLC34A1, CYSRT1, SLC51B, HBA2, NGFR, COL8A1, RNF5, ZAP70, NUTM2F, AMMECR1L, LMLN, KLHL23, SERPINA9, SFXN2, KCNJ13, NUP210, XPNPEP2, KHK, TJAP1,
IL13RA1, ARCN1, RNF123, LRIG3, SLC4A4, ERBB2, LILRB2, TMEM233, FBXO34, IKZF4, MST1L, ABI1, PACS2, NKAPL, TMEM37, WASHC2A, IL1RN, SAP130, FAM3B, SLURP1, FARP1, MAST4, CHD8, SUCLG1, CGNL1,
BAG6, NECAB2, MT2A, ADCY6, ZC3H6, PPFIBP1, THNSL1, WLS, SLCO1C1, HTR3A, IGFBP7, COL24A1, HFM1, TPO, DGLUCY, BOK, DNASE1L3, CCM2L, FOXC1, PDLIM4, ALDH6A1, BCL2L2, HAND1, AQR, ASXL3,
JRK, PTPRC, FUT2, CLDN3, CEP295, TPPP3, PRB1, DKK1, UGT2B7, MANBAL, ZNF185, PDGFB, CLEC18C, ZDHHC4, SOWAHA, GCOM1, PBLD, SLC4A1, POSTN, SPIC, WHRN, TMEM25, RBM20, DCAF11, MTFR1,
IL15, FOXH1, GON4L, CHDH, DCN, GPHRA, ITM2B, HS2ST1, PACSIN1, NPAS1, CLYBL, TAS2R20, CSNK1G3, FOLR2, ALDOB, ATG13, NBEA, ACSM2B, GATD3, PRB3, ESPN, PIP4P1, TAS2R19, PPM1B, LRP5,
NAP1L2, NPB, MYL1, MMP16, MLF1, PEBP4, CBX7, SPOPL, TPD52, TAS2R40, OR5AP2, DCAF4L2, TMEM178A, TRH, GALT, NAPRT, RANBP3L, DLEC1, FIBCD1, HAAO, SLC27A2, TMEM204, MTCL2, ENG, DCAF4,
CIART, POFUT2, NRIP3, TMEM150A, ACY3, CYCS, SPOCK2, KCNMB3, CILK1, MATCAP2, ZC2HC1C, TBXA2R, PIGH, MCRS1, TSPAN2, CAPN5, PBXIP1, ALDH1B1, CISH, SLC26A6, SDHC, FADS6, SLC38A12, EARS2, MAGEE1,
KCNK15, RNASE1, KRTAP9-8, HCN4, SLC25A38, PCDHB3, PDE8B, SOX30, SUOX, GART, THEM6, SGK1, IKZF2, DPH2, SLC4A3, MBD3L4, NBEAL1, WWTR1, ALOX5, RBBP8NL, CERS2, ABCG4, SYBU, IQCF6, MEF2C,
CEP170, AMMECR1, DIAPH3, KCNH6, RAB5C, KCNQ5, OVOL1, SLC27A6, CELA3A, SLC16A5, TTI2, CA10, PALM3, CACNB4, ARHGAP9, ABHD14A, DHRS4, WIPF3, CLDN15, ASB13, TBCEL, CTBP2, DBP, LHX6, KIR2DS4,
PSPN, PAPLN, ARMCX5, HTRA3, KRTCAP3, RIMS2, AIF1, SNX5, VAMP2, TMEM125, KIR2DL2, PCDHB15, RNF214, TGIF1, CRIP3, CHIA, PPP2R3A, GGA3, NES, TCAIM, ALDOA, TNNC1, STK40, DCAF4L1, GPR160,
NMRAL1, PTGIR, SLC24A2, SAV1, CLEC12B, TXLNG, GAS1, DEFB118, RAB17, LDB3, GKN1, UXT, CXCL12, SEMA5A, SH3YL1, ADCY1, DIPK2B, OPN1MW3, FZD7, PCDHB6, EIF4G1, MEIS1, HIBCH, GLYAT, TIMM13,
KRTAP10-11, BMP10, DMD, CYP4F11, SFXN5, ZFP3, SLC25A15, MAB21L2, DAZL, DYRK2, OR1J4, BCKDHB, UQCRFS1, RRM2B, VWA8, RBPMS2, PDK2, KRTAP9-6, AIPL1, GUCA2A, NCCRP1, GSTM1, ARPC4, KIR3DL2, MTMR14,
TTC36, CSDC2, ETS1, SOD3, GRIN2A, HIPK4, DCXR, RAB25, OBSL1, KANK2, NDEL1, AADACL3, ZKSCAN3, IGF1, ZKSCAN7, KBTBD7, AASS, NUTM2A, SMPD4, FOXN3, SH3D19, OR2A42, SAMD9L, BRICD5, PRICKLE3,
H4C16, PTP4A1, RNF144A, KIR3DP1, DAZAP2, FTCD, ZBTB22, SUCNR1, CIB2, CYP17A1, CHRM1, HP, ZNF569, NQO2, OLFM1, H2AC21, ZNF575, ANKRD9, SKAP1, FLNC, TSPAN11, CYFIP1, RSPRY1, H1-0, KCNQ4,
RUNDC3A, CINP, GNRHR, BACE1, H4C14, CATSPERD, TIPE3, PHYHD1, HRAS, CHADL, NIPSNAP1, SRY, EFCAB6, TMEM106A, ACBD5, KRTAP10-8, DCAKD, ACAN, KCNE5, XYLB, OPN1MW, CLHC1, EGF, DMKN, RGS19,
PLEKHA4, KEAP1, SPHK2, PATZ1, ENPEP, RASA4, WAS, IL17B, HOXD1, TERB2, INTS6, EPM2A, AFAP1L1, ACTA2, ACSF2, ITM2C, FOXN4, CLEC3B, RAB40AL, DHRS11, LRP3, BLNK, CMC1, SYNPO2, RASSF10,
CHURC1, TSC2, FHIT, BTBD7, CHFR, OR7A10, UBASH3A, TMEM132E, GABRG1, ZNF750, SUCLG2, IL20RA, TNFSF4, PICK1, PEX19, LY6G6C, WSB1, SLC16A11, ZBTB37, EIF5AL1, FABP6, GABARAPL3, TAS2R50, FOXD4L1, PITPNM1,
CPT1B, ATL1, ZNF707, ZSCAN2, GCAT, ADAMTS8, GOLGA4, TMEM8B, ASB9, WFDC1, PKHD1L1, NOX4, SLC7A7, ABLIM2, EVL, USP50, POLL, LBR, SCN2B, AGBL5, INCA1, GP2, REEP6, OPN1MW2, PDZK1,
CBX3, RNF38, CLEC18B, BTG1, PPCDC, ZNF580, FRS2, NAPSA, FAM181B, MGP, CSF1R, IBA57, MCRIP1, SMTN, OR1J2, ADRA2C, CD320, UQCRHL, NEK3, TOM1L2, RHOC, KRTAP9-4, KLHDC2, OTUD6A, SSTR2,
SIGLEC6, ACBD4, MPND, DIRAS1, SSC5D, HSBP1L1, PTOV1, LRRC1, PIGQ, UQCRC1, FGFR1OP2, HOXC4, LIPE, NAA60, SLC36A2, D2HGDH, MARCHF2, PFKFB2, NEIL2, DCT, DAZ1, TMEM63B, SCRN2, ARHGEF16, CDK6,
PPP1R14A, CCDC51, PHOSPHO1, LRPAP1, GABRB3, SOX14, FLT4, UBE2D3, KATNAL2, KLK10, ARHGEF1, PHLDB2, ATOH8, ZFPM1, BEX2, KRTAP10-6, RORA, EDDM3A, KRTAP5-7, ALPI, PRRT4, H4C13, FSTL4, COX20, PHETA1,
TMC6, MARCHF9, LGMN, GPD2, SLC13A3, ACVRL1, LILRB5, KRTAP9-2, ZNF692, TAGLN, APOA1, PRMT3, MYL3, TMEM86A, ABHD1, NLRP9, CRYAA, CADM4, SHROOM1, CCNT2, KLF1, MRPL2, GPX3, H4C11, CPA5,
GMPR2, STON1, MAPK8IP2, IL7R, TMPRSS4, KRT32, PSTPIP1, CCL21, OR14C36, SPAG11B, KCNH2, TDRD3, CNN1, CLDN7, CSPG5, IL17RC, SLC22A1, CTXN3, BMF, RABL2A, CRTC1, PCDHA5, DHFR, TLE2, LGALS2,
AIFM1, AQP11, KCNJ15, OPN1LW, TAF6, ACAA2, DEFB136, KRTAP10-10, PTH1R, SYPL2, CGRRF1, TAS2R45, OR7A17, HBD, SLC24A4, COL7A1, STAU1, TAS2R33, HOGA1, RGN, WNT6, TATDN3, NOL6, SELENOP, KRT80,
KRTAP1-4, MCCC1, BMP8A, KIR2DL5B, S100A13, GSTA3, RUFY1, IP6K3, SYT9, WFIKKN1, SERHL, KIR2DS5, WSCD2, SLC26A1, CELF3, INS, NEU4, RASGEF1B, GPM6B, ARHGAP28, CLASP2, SKA2, LIME1, DOCK4, DHFR2,
GNL3L, SUSD3, CTF1, PDE4DIP, SEPHS2, NHLRC4, CD46, SEMG1, HSD17B8, NDUFB1, TST, PCK2, PSG6, GDF7, TTC9B, SLC2A4, MTARC2, GSTO2, POLR2E, SIN3A, SERPINA1, SLC25A35, PALM, GFRAL, DDX11,
PPP2R2B, KRTAP9-7, IP6K2, TSFM, MAL, OLFML3, DACH1, PRB2, TAS2R30, RPUSD3, FNTA, TEX29, RHBG, JADE1, NFRKB, LLGL2, MYOZ1, SLC6A9, RHBDD1, CDHR5, H4C6, KIF2A, FLRT2, SETBP1, POLDIP3,
KRTAP10-1, BEND5, RGR, LGALS4, SENP6, EFCC1, SMC2, PEG10, GDPD3, TBX5, AQP6, HOXC10, PSG4, MAF, PCK1, SCARF2, CDH18, UGT2B28, CHGB, DLX2, GH2, NHERF2, ASS1, EEIG1, UGT2B4,
RNF121, MARVELD3, SMARCC2, BIN1, OGG1, ZNF503, MEF2A, SEMA3E, PCDHB5, CSDE1, MBD3L2, GSTZ1, NPY2R, MNMIP1, SDHD, EXOC3L4, GH1, DIPK1B, NUDT2, EMILIN1, TPRN, AGT, ADRA1A, SYT2, TMCC1,
NUTM2D, DHDH, MAX, PTGS1, LTBP2, DEGS2, UBA52, AK3, FUOM, SLC13A1, SLC45A3, DYNC2LI1, PAOX, RASD1, TLE5, KCNC4, MAGEB1, SAT2, PDZK1IP1, PTBP1, HBA1, ATP6V1H, H4C5, PCGF2, COX6A2,
PRR3, CSPG4, CCR9, DTX3, TOMM20L, GNG7, RASA4B, DEFB1, CYFIP2, HSD11B2, RAB40A, PCBP2, TNFSF10, NEFH, SCAMP3, TCEAL7, IL18BP, FOXD4L3, DENND11, HOXC6, SHBG, MTX1, CASP8, UGT2B15, TAS2R46,
TMSB15A, SMIM24, WASHC2C, SLC2A2, DNASE1, LECT2, MRPL52, SP1, BICDL1, GNA11, PRRG2, PIR, B3GNT4, PTGES3L-AARSD1, HCRT, NCR3, DNM1L, PTGES, DDX24, KRTAP1-5, SLC25A34, HBZ, FXYD4, UBE2QL1, KRTAP1-1,
PRDM14, TMEM44, SPN, ESRRG, PLPP7, STON1-GTF2A1L, CELF1, RFX2, XPO1, MDH1, ASPNAT, GNAS, SLC6A20, FOXI2, STAT6, PRR22, SMDT1, KIR2DL4, MELK, KIF26A, DOHH, RFC4, CXCR1, THYN1, CIRBP,
PLEKHB1, ATP5F1A, PEBP1, C1QTNF6, PRR15, ALG8, PLEKHG5, FOXD4L5, EPHX2, MBD3L5, NDUFB2, HOPX, JPH4, ANO8, DLK2, ECHDC2, NF1, NUP210L, SMAD3, ZBTB42, FASTK, STK36, MKKS, KRTAP12-3, NSD1,
ACCS, MAP4K4, IGFALS, ECI2, USF1, ARPC2, EPB41L4A, CRLF1, UPK1A, CRYL1, PCCA, DSEL, NFASC, NR2F1, CLN5, PCYT2, RARA, BCLAF1, NFKBIL1, SYT6, PTHLH, LILRB1, CNPPD1, SCYL1, EPB42,
APOD, OTX2, PPP2R3B, AGO2, ANG, KLHL33, NR3C2, PTCH1, SPRR1B, MBLAC1, RBM38, PNPO, NR4A3, OR5K3, IGIP, ENSA, SUSD2, PNPLA6, APOC2, PCLO, CCNK, KLHDC3, CTSH, TINAG, KITLG,
SEC13, ROBO1, PPP4R4, NHSL1, EHHADH, GPR17, UPF2, AKR7A3, CYSTM1, EDDM3B, RPS29, CYB5A, CLCNKA, LILRA2, CYP19A1, PEAR1, IGFBP5, ARC, RBPMS, TEF, BCL11A, GP6, RASL11B, CPT1A, KRTAP19-1,
AQP1, RNH1, ITPRIPL1, LCN2, PRR15L, GPHRB, ALKAL2, CDCP1, SPHK1, SCGB1C1, SGCA, TMEM115, MYO6, GSTA1, IGLL1, RHBDL1, DGKG, BEX1, COQ8B, CCDC159, UQCRH, ACADS, DGKA, PAX8, COL4A3,
L3MBTL3, NUDT14, ANKS1B, TMEM174, RBMS3, DAZ3, TBATA, NISCH, SORBS1, ZNF384, SLC25A39, PLD5, KAT5, ABHD16A, TMEM88, GLRA2, NOSTRIN, PCYT1B, FBLN1, COASY, SUN5, TCF21, NTRK2, NUDT8, CSF3R,
SPON2, OR4D5, RASGRP2, CABP7, EME2, FXYD1, ASAP2, SPEF2, PIK3IP1, ATP2A1, FCAMR, ENPP5, FABP3, OSGIN1, PNLIPRP1, NDUFS7, CMTM3, TMEM94, PFKFB1, APOA5, TBX2, ATP5IF1, DDX20, MNDA, KIR2DL1,
OMP, OST4, MAPK14, CLCF1, EIF5A, ABCC6, AARSD1, ZG16, BCAM, PIAS2, PRELID2, PHKA1, ZNF606, CYP2E1, PRICKLE1, MPZL3, KLHL20, FXYD2, CRHBP, ERG28, ZNF518B, VSIG2, MCAT, HNF4A, PTPRS,
NDUFA3, CHCHD10, GABBR1, PSG1, MLX, KIR2DS1, GIPC1, NAGS, AP2A1, CSK, SLC6A18, RNF180, OR7E24, ZKSCAN4, DRC8, WDR6, KAT2B, RIMBP2, FOXJ1, TRIL, BCOR, COLEC11, CFAP251, TACSTD2, NDOR1,
SRPK3, CDH16, GHDC, HYAL1, LTB4R, SLC27A5, SF1, NPR3, TP73, PTPN7, SLC22A13, DDX11L8, BORCS7, PPP6R2, ZNF276, PAX7, NR2F2, PRRX2, FAAH, DPY19L3, PI16, FZD4, PGM5, SLC5A10, TMEM53,
AIF1L, TREH, CALML5, ERMN, TH, COL18A1, STAMBP, TPD52L2, ZGPAT, INTS8, CMTM4, TMED6, POLI, TNK1, PXMP2, SLC22A8, TCTA, TM7SF2, HOXD8, FLYWCH1, KLK1, STRIP2, NUMB, ZNF644, FAM186B,
RAB29, MAP6, DGKB, DPF1, UGT2B11, PDE9A, CIZ1, MDFI

Gene set: PMC3412851-pone.0042377.s012.xls-120T Vs 120N down-Unnamed 11
Study: PMC3412851
